# Molluscum contagiosum virus subtype 1 MC034L (gene: MC034L)

Organism: Homo sapiens
Source: Enrichr library Virus-Host PPI P-HIPSTer 2020
Set type: human proteins that interact, or are predicted to interact, with a virus or viral protein
Resource: http://phipster.org/

Genes (122):
AFDN, AHNAK, ANTXRL, AP1B1, AP1G1, AP1G2, AP2A1, AP2A2, AP2B1, APBA2, APP, ARHGEF11, ARHGEF4, ARRB2, ATM, BAG3, BRCA1, CASK, CD8A, CDK2, CSNK2A1, CTNNB1, DAAM1, DIAPH1, DLG1,
DLG3, DVL1, DVL1P1, DVL2, DVL3, EGFR, ENAH, EP300, ESPN, ESR1, EVL, EZR, FASLG, FMNL1, FN1, FRMPD1, FRMPD2, FRMPD2B, FRMPD3, GGA1, GGA2, GGA3, GIPC1, GIPC2, GRB2,
GSK3B, HSP90AA1, HSP90AB1, HSPA5, ITGA4, LILRB1, LILRB2, LIMK1, LIN7B, LNX1, LNX2, MAGI1, MAGI2, MAGIX, MEX3C, MPP1, MPP4, MSN, NHERF1, NHERF2, NHERF4, NOS1, PALLD, PALS2, PARD3,
PARD3B, PATJ, PDE4D, PDLIM7, PDZD7, PDZD9, PDZK1, PDZK1P1, PDZRN4, PFAS, PPP1R9B, PRX, PSMD1, PTPN4, RAD23B, RAPGEF2, RAPH1, RHPN2, RHPN2P1, SCRIB, SDCBP, SHANK1, SHANK2, SHANK3, SNTA1,
SNTB1, SNTB2, SNTG2, SRC, SRPK2, STAT1, STAT3, TAMALIN, TIAM1, TJP1, TJP2, TP53, TRIB3, TRIM28, USH1C, VARS1, VCPIP1, WASF1, WHRN, YLPM1, YWHAQ, YWHAZ
